Disease: generalized dominant dystrophic epidermolysis bullosa
Species: Homo sapiens
Database: GenCC gene-disease validity submissions
Identifier: MONDO:0007549

Genes (1):
- COL7A1 (collagen type VII alpha 1 chain): strong (autosomal dominant, Genomics England PanelApp); strong (autosomal dominant, Labcorp Genetics (formerly Invitae)) PMID:9668111 PMID:9881948; supportive (autosomal dominant, Orphanet); definitive (autosomal dominant, Natera)
